ZBTB21 (zinc finger and BTB domain containing 21)
Homo sapiens, ChEA3 tissue library, breast

Content: genes co-expressed with the factor in samples of this tissue

Co-expressed genes (299):
YTHDF3 GSK3B ZNF398 GTF3C4 BLTP3B RLF ZBTB33 DDX3X IPMK ICE1 NUP153 CNOT1 WASL LTN1 FOXJ3 RLIM ZBTB11 SEC24A CBLL1 KPNA4 FBXO30 RNF111 MIER3 ZBTB5 CCDC6
ZFR UBQLN1 ZNF507 PURB TRAPPC10 OTUD6B EIF2AK3 OTUD4 FEM1B LATS1 OSBPL11 SPTY2D1 GRPEL2 AFF4 ZBTB6 RIMOC1 CREB1 ARFGEF2 STRN SCAF8 LARP4 KLHL11 ZNF12 PLEKHA8 WAPL
DDI2 RC3H2 RNMT BCLAF1 ASXL2 CCNT1 RBM27 PPP1R15B ARL5B FBXW11 AGFG1 AKAP11 KDM6A PTBP3 RBAK CANX USP12 FAM199X TAB2 SPAG9 FAM91A1 ETV3 PIGA DNAJC13 SOCS4
KPNA1 RANBP2 DICER1 KIF1B ZNF654 BAG5 ARK2N XPO4 SP1 SCYL2 TRAF6 RBM12 LMBRD2 ZBTB10 PAPOLA LYSMD3 G3BP1 YES1 USP9X DCAF1 ACAP2 TAF2 NUFIP2 CLOCK MAP3K2
NFXL1 FUBP1 FEM1C SIRT1 UBR3 PMS2 USP38 DYRK1A C5orf22 COPB2 STAU1 DYRK2 ZHX1 HIVEP2 APC PIK3R4 SPIN1 VCPIP1 PIKFYVE UBE4A FNIP1 ATF2 CLINT1 EIF5 FHIP2A
SETX RBM12B ZNF280C ADAM17 GOLPH3 POLR2B TJP1 ZNF510 KLF11 ZNF146 MIB1 EXOC8 SETD7 ZMYM4 JADE3 GTF2A1 PUM2 MTFR1 PRRC1 PANK3 C21orf91 TRIP12 PDS5B SLC25A36 MFAP3
G3BP2 MKLN1 IARS1 PJA2 SPIRE1 STAG1 HECTD1 SP3 SLC31A1 PATL1 LMTK2 PIK3C2A SIN3A IPO7 CCNJ GABPA PDIK1L COG3 ATXN1L MAP4K3 SIX4 ATP13A3 COG5 KLHL15 SYNJ1
ZKSCAN2 ANKRD61 HELZ ZNF184 NUP205 TBK1 MYSM1 ECPAS MSL2 CDC73 PRKAA1 LRIF1 SOS1 NF1 ANKIB1 HBS1L PARG RAPGEF2 PROSER1 UBXN2B SMCR8 FBXO34 NR2C2 TOPBP1 DDX21
QSER1 HUWE1 TRIM32 DIP2B ATF1 CAMSAP1 ZBTB39 LRPPRC CUL3 RMP64 GAPVD1 XPOT OBI1 RINT1 PRR14L MAPK1 TXLNG ADNP2 SOS2 ARCN1 SEL1L DCUN1D4 AL109923.1 XPO1 NKRF
MBTPS2 USP53 USP25 CSNK2A1 AP1G1 GZF1 GFPT1 PTPN11 ZFP91 WAC ATG2B USPL1 LRCH1 KLF3 RNGTT ABHD17B NAA25 SENP1 RP11-598P20.3 ZNF614 HIVEP1 CHUK EAF1 HAPSTR1 ZXDB
SMARCA5 PPAT LNX2 ZNF322 CPEB4 NUP58 LSM12P1 ZNF770 MAP3K7 NSD1 LRRC58 ZFX RAD23B KIAA0232 TNPO1 RNF169 ZBTB41 ATP11B RAB22A ZNF644 SGMS1 SUCO PRKCI RANBP6 CAND1
AP1AR STAM2 KLHDC10 FAF2 DNAJC25 MATR3 BACH1 AZIN1 KDM3B THUMPD3 MBLAC2 ZBTB24 AQR PSEN1 HSPA9 TNKS SOCS5 PIP5K1A ERCC6L2 CXCL2 ACBD5 JAK1 PPP4R2 LARP1
